# Ectropion inferior cleft lip and or palate

Organism: Homo sapiens
Source: Enrichr library Rare Diseases AutoRIF Gene Lists
Set type: genes associated with a disease
Resource: https://amp.pharm.mssm.edu/geneshot/

Genes (110):
C3 CD4 TGFB2 TGFBR2 CPO PDC BCR GLI3 F3 CD68 FGFR1 PAX9 IRF6 CAPS WNT5A TFAP2C BPI VIP ABR MYC TBX22 TGFB1 FGFR3 MMP2 TWIST1
TNF CDH1 DMD CAD TBX1 MAFB MTHFR FH VAX1 C2 FAM20C WNT1 SOX10 DLX5 SRI SATB2 PAX7 KY TERT TGFBR1 COL2A1 RUNX2 PALM TP63 CD44
BMP4 PCNA SHH F2 BMP7 SCD FLNA FGF10 FGG AXIN2 FGFR2 PRKN HP BMP2 GRHL3 RAN TRIO MID1 CLPTM1L MSX1 CD34 FOXE1 RHO CAST NODAL
OSR2 SELL GPC3 TFAP2A TCOF1 WNT3 ARHGAP29 BAD GAN ADM TGFA TG COIL RIPK4 ABCA4 SMAD2 SMAD4 EGF CREBBP TGFB3 SOX9 SMAD3 ARC SMCP AHR
POLE MSC KIT CHD7 ASL OFD1 REN FGF8 BPIFA1 CRISPLD2
